Relations of Homo sapiens ATP6V1G3 in curated interaction databases, through Pathway Commons

ATP6V1G3 interacts with MTMR4 (IntAct/BioGRID) [PMID 28514442]; OTX2 (IntAct/BioGRID) [PMID 32296183].